Organism: Homo sapiens
Source: Harmonizome dataset Pathway Commons Protein-Protein Interactions
Set type: interacting protein
Association: protein-protein associations from low-throughput or high-throughput protein-protein interaction data
Measurement: association by data aggregation

Genes (562):
RPL38, CCT8, PRDX6, TRA2A, ATP5MK, HNRNPAB, SCO2, PLOD1, RPL18, DSP, SMARCC2, ATG4B, PHGDH, DDB1, SLC25A13, HSPA6, SPTLC1, SLC1A5, XPOT, CSNK2A1, PSMC5, RPL11, ALDH1B1, HNF4A, STT3A,
RPS3, PTBP1, RFC3, STRBP, MTAP, ATXN10, UBE2S, BAG4, CUL3, DHX8, VDAC1, AGO3, RCC2, DNAJB1, TIMM13, ECPAS, SRSF7, EEF1G, PRKCI, ILF2, RCN2, SLC25A5, FOXK2, COPA, OSGEP,
TMED10, DNAJC10, HNRNPH3, MAP4, RPL23, ENO2, PDCD6, HSPA4, HGS, COPG2, MAD2L1, RTCB, TRIM28, RPL8, MTHFD2, UBA52, HNRNPDL, E2F1, SAMHD1, HEATR1, KHSRP, HYOU1, H2BC21, CHTOP, SAFB,
DLD, HNRNPH2, SLC25A12, SDF2L1, GRWD1, C1QBP, AHCY, RPN2, TRAF6, MGME1, DDX1, DAP3, ACTA2, SET, KRT10, SF3A1, IMMT, LARS1, MAIP1, GRB2, PDXK, SLC25A1, AGK, ALB, CLINT1,
GCDH, MARS1, VIM, DPM1, SLC25A10, TAF15, CAD, EEF1A1, USP7, LYPLAL1, SLC25A19, RBBP7, HNRNPA2B1, RBM3, CTPS1, GART, PPP2R5E, MAGED1, NIPSNAP1, SSR4, KRT13, PRKDC, MTA1, SLC39A7, HSPA1B,
PRKAB1, ZNF326, SERBP1, TUBB4A, IMPDH2, CIZ1, DHX9, CSNK2A2, HNRNPR, KHDRBS1, SLC25A4, NUP214, CANX, EFTUD2, FAF2, RASSF1, KRT75, NPM1, SMC4, DOCK7, KRT71, PKM, TUBA1B, SRSF4, KRT2,
HSPA9, GATAD2A, SF3B3, RPL29, PGRMC1, AMPD1, RAB7A, MAGED2, MATR3, PDCD6IP, AGO1, LGALS3BP, KRT9, HSPA4L, RPS8, TARS2, HSPA8, XRN2, RPS14, SRP9, TUBA1A, THOC6, FBXO6, DNAJB11, SAFB2,
IPO7, ASPH, SRSF10, LTV1, GFAP, CLTCL1, COPB1, SRPX, TIMM23, FLNC, SNRPD1, HSP90AA1, NEK1, RNPS1, MICOS13, ERH, ATG4A, CCT7, RPS3A, PCMT1, TCP1, SLC25A21, KRT14, HSD17B12, ATP5F1A,
SNRPD3, PCBP2, SRRT, YLPM1, CSTB, HNRNPC, TAF1, DDX20, MAP1LC3A, MYC, TUBB2A, PELO, MSH6, NUCLEOLIN, RPS27, TRIM41, RBM22, EEF1A2, EPRS1, HNRNPA1, RBM15B, TMEM33, TXN, GABARAP, STAT1,
HSPBP1, RPL7, PRDX3, PI4KA, YAE1, COPS5, CFL1, RPL21, DNAJA2, PSMB5, SLC16A1, XPO1, AKAP8L, RPL13, SLC7A5, NSMAF, DFFA, ZCCHC8, TUBB4B, SDHA, NCOA5, MDM2, SMC3, ELOC, IQCB1,
ARF6, TRAP1, SSBP1, DDX3X, XRCC6, GTF3C5, PEF1, RPL6, PURA, COXFA4, FLG2, C18orf32, RPL31, TUBB, CCT3, PPP2CA, PRPF6, GTF3C3, PPA1, GTF3C1, PSMC2, TUBB6, RPS20, GRK5, CLPP,
RPS2, EXOSC2, FYCO1, PRKAR2A, NIPSNAP2, CCDC85C, DDX17, PCNA, KRT1, FOXK1, NONO, IGF2BP1, HNRNPK, MTHFD1, GCN1, RUVBL1, CYB5R3, MAT2B, DENND3, TUBA1C, SRSF3, ESYT2, ERP44, GLUD1, HNRNPA0,
PSMD3, PDIA6, CDIPT, ILF3, MBD3, RRP1, ALDH3A2, STUB1, STIP1, AP1G1, TUBA3C, TUBB3, IKBKE, RPN1, CLPX, DLAT, TOMM22, TUBB1, EMD, UBE2L3, MTHFD1L, POLR2H, NME1, SLC25A3, RPL18A,
FASN, VCP, STK3, DYNC1H1, MAP1B, HNRNPUL1, HSPA1L, MRPS11, TPR, TP53, RBMXL2, MTA2, SRSF1, ELAVL1, MOV10, MRPS22, AURKB, SEC61B, UBC, ACTBL2, CLTC, SPTBN1, STAT3, TUBB2B, CCT4,
PPP2R5C, RUVBL2, HNRNPD, SPTAN1, SLC25A22, EIF3I, HUWE1, DHX15, SNRPE, TRIM21, TUBA4A, LAGE3, IARS1, S100A9, HAX1, CCT6A, TRAFD1, IQGAP2, KRT5, XPO5, ATP2A2, SLC3A2, CEPT1, TUFM, KYAT3,
PRPF39, SNRPG, HSP90AB2P, EIF5A2, SRSF2, RPL4, CYP2C8, SMURF1, AIFM1, RBMX, TFG, RCBTB1, PPP6R3, PRDX2, TOMM70, HSP90AB1, SLC25A33, SLC25A6, PPP1CC, CCT5, DARS1, STAT2, RASSF5, PHB2, EEF2,
TMEM160, RPS4X, PLOD3, NAP1L1, SNRPF, ATP1A1, SLC2A1, RPS9, MYCBP2, SFPQ, ZNF638, HACD3, UGDH, GSTP1, SAP18, TIMMDC1, GABARAPL2, NDUFA8, HNRNPU, RARS1, MDH2, CKB, APOBEC3B, EIF3B, CLN6,
KRT24, PPIA, IQSEC1, MAT1A, IFIH1, RBM12B, RPL14, BEND5, HIGD1A, NUP93, KEAP1, FKBP8, THOC2, HADHB, RHBDD2, PRPF8, TIMM50, NUP205, RBM14, PRDX1, HNRNPL, PPP6C, S100A11, SRRM2, HNRNPF,
RPLP0, TMPO, SNRNP200, ADRM1, HADHA, PABPC1, AGO2, MRPS14, MCCC2, ACTB, POLDIP2, HSPA5, ACOT8, SQSTM1, TARDBP, TIA1, SYNCRIP, ATP5MF, GMPS, HNRNPH1, RPS13, PHB1, HSPB1, DDX6, TECR,
KDELR2, CHD4, EIF5A, IRS4, ATG3, SRPRB, LRRC47, ACTR6, MAX, MAP1S, GTF3C6, HNRNPUL2, RPLP2, MCM3, SUMO2, RPS16, DNAJC7, SNRPC, HNRNPA3, BAG2, MYO1B, TIAL1, CDC42EP1, EIF3H, HNRNPM,
RPL5, RPLP1, NFKB1, LETM1, MLF2, ATP5F1C, HSPA7, MIF, DAZAP1, SEC61A1, DDX5, F8, SDF4, GAPDH, RPS17, RPS7, KLHL12, SEC22B, SEC24B, ATP5PO, SEC23A, MAP1A, POFUT2, CPSF6, DDOST,
ATG7, RBBP6, KRT27, HNRNPCL1, OSBPL8, CAPNS1, FANCI, LZTR1, DNAJA4, RPL3, BSG, SLC25A11, GANAB, KPNA2, RAB1B, FUS, OAT, PRPF38B, STK4, FAR1, ATP5F1B, GMDS, SRSF9, SSR3, EWSR1,
TNRC6B, RBM15, WDR6, DNAJA1, HSPH1, SSR1, CCT2, ALG1, RPL24, BUB3, DGAT2L7P, MAP7D1

Set: MAT2A
methionine adenosyltransferase II, alpha. The protein encoded by this gene catalyzes the production of S-adenosylmethionine (AdoMet) from methionine and ATP. AdoMet is the key methyl donor in cellular processes. [provided by RefSeq, Jun 2011] (NCBI Entrez Gene Database, 4144)
Link: http://www.ncbi.nlm.nih.gov/gene/4144
